SAMD10 (Homo sapiens): relations recorded in curated interaction databases

SAMD10 interacts with CNKSR3 (BioGRID) [PMID 33961781]; KIF14 (BioGRID) [PMID 31586073].